Organism: Homo sapiens
Source: Harmonizome dataset GeneSigDB Published Gene Signatures
Set type: PubMedID
Association: gene-PubMedID associations by PubMedID of publication reporting gene signature
Measurement: association by data aggregation

Genes (49):
A2M, BZW1, CCNL1, CD9, CHCHD1, CLU, CRY1, CYSTM1, DNAJB6, EIF1B, EIF3H, EPS8L2, FAU, FBL, FOXA1, GBP2, HPS4, KIAA0319L, LITAF, LSM4, LY6K, MED17, MFSD1, MRC2, MSH2,
NAMPT, NDEL1, NEU1, NFKBIA, PALLD, PDE4B, PIGS, PMAIP1, PPP1R13B, PSME3, PTPN4, RASD1, SBDS, SIPA1L3, SQOR, STARD10, TGIF1, TM4SF1, TMEM267, TNFAIP3, TNFRSF10B, VAMP5, YBX1, ZNF638

Gene list: 15318932-Table2
Study: PMID:15318932
Link: http://genesigdb.org/genesigdb/signaturedetail.jsp?signatureId=15318932-Table2
